# Cataract

Organism: Homo sapiens
Source: Harmonizome dataset DisGeNET Gene-Disease Associations
Set type: disease
Association: gene-disease associations curated from genetic association studies
Measurement: genetic association by data aggregation from genome-wide association and other genetic association studies

Partial or complete opacity of the crystalline lens of one or both eyes that decreases visual acuity and eventually results in blindness. Some cataracts appear in infancy or in childhood, but most develop in older individuals. (Sternberg Diagnostic Surgical Pathology, 3rd ed.). Partial or complete opacity of the crystalline lens of one or both eyes that decreases visual acuity and eventually results in blindness. Some cataracts appear in infancy or in childhood, but most develop in older individuals. (Sternberg Diagnostic Surgical Pathology, 3rd ed.)|Partial or complete opacity on or in the lens or capsule of one or both eyes, impairing vision or causing blindness. The many kinds of cataract are classified by their morphology (size, shape, location) or etiology (cause and time of occurrence). (Dorland, 27th ed) (Experimental Factor Ontology, EFO_0001059)

Genes (991):
A2M, ABCA12, ABCA3, ABCA4, ABCB1, ABCB5, ABHD12, ACE, ACKR3, ACSM3, ACTB, ADAM9, ADAMTS10, ADAMTSL4, ADGRV1, ADM, AFF1, AFM, AGA, AGBL5, AGER, AGK, AHI1, AHR, AIPL1,
AIRE, AK3, AK6, AKR1B1, AKT1, ALB, ALDH18A1, ALDH1A1, ALDH3A1, ALDH6A1, ALDH7A1, ALDOB, ALG2, ALG8, ALMS1, ALX1, ALX3, AMD1, AMER1, ANO10, ANXA11, AOC1, APC, APEH, APEX1,
APOB, APOE, AR, ARC, ARG1, ARHGAP31, ARHGEF18, ARHGEF5, ARID1A, ARID1B, ARID2, ARL2BP, ARL3, ARL6, ARSA, ARSG, ARSL, ARTN, ARVCF, ATAD3A, ATM, ATOH7, ATP2B1, ATP2B2, ATP6V1A,
ATP6V1B2, ATP8A2, AVP, AXL, B3GALNT2, B3GAT1, B3GLCT, B3GNT1, B4GALNT1, B9D1, B9D2, BAP1, BAZ1B, BBIP1, BBS1, BBS2, BCHE, BCL2, BCL2L2, BCOR, BCS1L, BDNF, BECN1, BEST1, BFSP1,
BFSP2, BGLAP, BLM, BLTP1, BMP4, BMP7, BPTF, BRCA1, BRCA2, BRIP1, BTBD8, BTNL2, BUB1, BUB1B, BUB3, C4A, CA4, CA8, CABIN1, CACNA1C, CALCR, CALM1, CALM2, CALM3, CALR3,
CAMKMT, CAMP, CAPN1, CAPN15, CAPN2, CAPN3, CAPN5, CASK, CASP1, CASP3, CASR, CAT, CAV1, CBS, CC2D2A, CCDC28B, CCL16, CCL18, CCL2, CCL22, CCL4, CCL4L1, CCL4L2, CCN2, CCR1,
CCR5, CD14, CD19, CD28, CD58, CD81, CDH23, CDHR1, CDKN2A, CEACAM5, CEBPD, CENPF, CEP164, CEP290, CEP55, CEP57, CEP78, CERKL, CFAP418, CFAP97, CFI, CHI3L1, CHMP4B, CHPT1, CHRDL1,
CHST1, CIB2, CLIP2, CLN3, CLPB, CLRN1, CNBP, CNGA1, CNGB1, CNGB3, CNP, CNTF, COG4, COL11A1, COL18A1, COL2A1, COL4A1, COL4A2, COL4A3, COL4A4, COL4A5, COL4A6, COL5A1, COL7A1, COL9A1,
COL9A2, COL9A3, COMT, COX7B, CPAMD8, CPE, CPT2, CRB1, CREBBP, CRIP3, CRP, CRPPA, CRX, CRYAA, CRYAB, CRYBA1, CRYBA2, CRYBA4, CRYBB1, CRYBB2, CRYBB3, CRYGA, CRYGB, CRYGC, CRYGD,
CRYGS, CRYL1, CRYM, CRYZ, CS, CSPP1, CSRP3, CTAG1A, CTAG1B, CTC1, CTDP1, CTNNB1, CTSD, CXCL10, CXCL8, CYLD, CYP19A1, CYP1A1, CYP27A1, CYP51A1, CYP7B1, CYSLTR2, DACT1, DAG1, DBNL,
DCD, DDB2, DDX3X, DECR1, DGUOK, DHCR7, DHDDS, DHX38, DKC1, DLL4, DMBX1, DMPK, DMRTA1, DNM1L, DNM2, DNMBP, DNMT1, DOCK6, DPAGT1, DPF2, DPP4, DSG4, DST, DYNC1H1, DYNC2H1,
DYNC2I1, DYNC2I2, EBP, ECE1, EED, EFNA5, EGF, EGFR, ELANE, ELN, ELP4, EMP1, EOGT, EP300, EPG5, EPHA1, EPHA2, EPHA6, EPO, ERAP1, ERBB3, ERCC1, ERCC2, ERCC3, ERCC4,
ERCC5, ERCC6, ERCC8, ESCO2, ESR1, ETV5, EXOSC3, EYS, F9, FAAH, FAM161A, FANCA, FANCB, FANCC, FANCD2, FANCE, FANCF, FANCG, FANCI, FANCL, FANCM, FAR1, FAS, FBLN7, FBN1,
FCGR2A, FCGR3A, FCGR3B, FCN2, FDFT1, FGF1, FGF2, FGF21, FGF3, FGF5, FH, FIG4, FKRP, FKTN, FLI1, FLNA, FLNB, FLT1, FLVCR1, FN1, FOXC1, FOXC2, FOXE3, FOXO1, FSCN2,
FTL, FTO, FXN, FYCO1, FZD4, G6PD, GABARAPL1, GABPA, GABRD, GALK1, GALT, GBA2, GCM2, GCNT2, GDF6, GEMIN4, GFER, GFM1, GH1, GIT2, GJA1, GJA3, GJA8, GJB2, GJB3,
GJB4, GJB6, GLA, GLRX, GMPPB, GNA11, GNAQ, GNAS, GNPAT, GP1BB, GPT, GRN, GSN, GSPT1, GSTK1, GSTM1, GSTM2, GSTM3, GSTO1, GSTO2, GSTP1, GSTT1, GTF2H5, GTF2I, GTF2IRD1,
GUCA1B, GUCY2D, HARS1, HAVCR1, HBB, HCCS, HDAC8, HEY2, HGD, HGF, HGSNAT, HIF1A, HIRA, HLA-A, HLA-B, HLA-DRB1, HMGB1, HMX1, HNRNPA1, HNRNPA2B1, HNRNPDL, HOXB7, HP, HPGDS, HSF1,
HSF4, HSPA1B, HSPA1L, HSPA4, HSPB1, HSPB2, HSPB3, HSPG2, HTRA2, HYCC1, IAPP, IARS2, ICAM1, IDH3A, IDH3B, IDO1, IFNG, IFNGR1, IFT140, IFT172, IFT54, IFT80, IFT88, IGF1, IKBKG,
IL10, IL12A, IL13, IL15, IL17A, IL17D, IL1A, IL1B, IL1RN, IL2, IL23R, IL27, IL2RA, IL2RG, IL4, IL6, IL9, IMPDH1, IMPG2, INPP5B, INPP5E, INPP5K, INS, INSRR, INTS1,
INVS, IPO13, IQCB1, IRF5, ISG20, ITGAM, JAG1, JAM3, JMJD1C, KCNAB2, KCNH1, KCNJ13, KCNQ1, KCTD1, KDSR, KEAP1, KIAA1549, KIF11, KIF1B, KIZ, KLC1, KLHL7, KLK3, KLLN, KLRB1,
KLRC4, KMT2A, KMT2B, KRAS, KRIT1, KRT1, KRT16, KRT17, KRT20, KRT25, KRT6A, KRT6B, KRT71, KRT74, KRT81, KRT83, KRT86, LAMA3, LARGE1, LAT2, LCA5, LEMD2, LIAT1, LIG4, LIM2,
LIMK1, LIPH, LMNA, LMX1B, LOC102724652, LOC105371045, LONP1, LOXL1, LOXL3, LPAR6, LRAT, LRP4, LRP5, LSS, LTBP2, MAB21L2, MAD2L2, MAF, MAK, MAP3K1, MAPK3, MBL2, MBNL1, MED13, MED25,
MEF2C, MEFV, MERTK, MFN2, MIP, MKS1, MLIP, MMP1, MMP2, MMP3, MMP9, MMUT, MRGPRX3, MRPL13, MSRA, MSRB1, MT-CO1, MT-CO2, MT-CO3, MT-ND1, MT-ND4, MT-ND5, MT-ND6, MTHFR, MTOR,
MUC1, MVK, MYDGF, MYH9, MYO7A, NAA10, NACC1, NAGA, NANOGP8, NAT2, NCOA6, NDP, NDRG1, NDRG2, NDUFB11, NEK2, NEK9, NEU1, NF2, NFE2L2, NGF, NHP2, NHS, NIPBL, NLRP12,
NLRP3, NMNAT1, NOD2, NOP10, NOS1, NOS2, NOTCH1, NOTCH2, NPEPPS, NPHP1, NPHP3, NPHP4, NR2E3, NR3C2, NRL, NSUN2, NT5E, OCRL, OFD1, OGG1, OPA1, OPA3, OPN1LW, OPN4, OR2AG1,
OTX2, P3H2, PACC1, PAH, PALB2, PANK4, PARN, PAX6, PCARE, PCDH15, PCNA, PCSK9, PCYT1A, PDE6A, PDE6B, PDE6G, PDZD7, PECAM1, PEX1, PEX10, PEX11B, PEX12, PEX13, PEX14, PEX16,
PEX19, PEX2, PEX26, PEX3, PEX5, PEX6, PEX7, PGF, PHEX, PHF6, PHGDH, PHYH, PIK3CA, PIK3CB, PIK3CD, PIK3CG, PIK3R1, PISD, PITX2, PITX3, PLA2G4A, PLAG1, PLB1, PLK4, PLOD3,
PLXNA2, PLXNA3, PMM2, PMPCA, PMVK, PNPLA6, PNPT1, POLG, POLG2, POLR1C, POLR1D, POLR3A, POLR3B, POMGNT1, POMGNT2, POMK, POMT1, POMT2, PON1, POTEF, PPARD, PPARG, PPARGC1A, PPEF1, PQBP1,
PRCD, PRDM16, PRDX5, PRDX6, PRKCA, PRKCB, PRL, PROM1, PROS1, PRPF3, PRPF31, PRPF4, PRPF6, PRPF8, PRPH2, PRRT2, PSAT1, PSEN1, PTCH1, PTCH2, PTEN, PTGS2, PTH, PTH1R, PTPN11,
PTPN22, PTPRC, PTX3, PYDC1, QPCT, RAB18, RAB3GAP1, RAB3GAP2, RAC1, RAD21, RAD51, RAD51C, RAI2, RB1, RBBP7, RBP3, RBPJ, RD3, RDH12, RECQL4, REEP6, REN, RERE, RFC2, RFWD3,
RGN, RGR, RHO, RHOJ, RIC1, RLBP1, RNASE3, RNF13, RNGTT, ROM1, RP1, RP2, RP9, RPE65, RPGR, RPGRIP1, RPGRIP1L, RPL13A, RPL21, RPS6KA3, RPS6KB2, RREB1, RRM2B, RS1, RSPO2,
RTEL1, RXRA, RXYLT1, S100A10, S100A11, SAG, SALL1, SALL4, SC5D, SCAPER, SCT, SDC4, SDCCAG8, SDHB, SDHC, SDHD, SEC23A, SEC23B, SEC24C, SELENOF, SELP, SEMA4A, SERPINE1, SETD5, SF3B1,
SFTPA1, SFTPA2, SFTPB, SFTPD, SHROOM4, SIL1, SIPA1L3, SIRT1, SIX5, SIX6, SKI, SLC14A2, SLC16A10, SLC16A12, SLC17A5, SLC19A1, SLC25A13, SLC25A4, SLC26A8, SLC2A1, SLC2A10, SLC33A1, SLC40A1, SLC4A4, SLC5A2,
SLC6A8, SLC7A14, SLC7A2, SLC7A4, SLC9A6, SLC9D1, SLCO6A1, SLX4, SMAD4, SMARCA4, SMARCB1, SMARCC2, SMARCE1, SMC1A, SMC3, SMCHD1, SMPD1, SNCA, SNRNP200, SOD1, SOD2, SOD3, SORD, SOX11, SOX2,
SOX4, SOX8, SPARC, SPATA7, SPATS2L, SPG7, SPP1, SPRY2, SRD5A3, ST3GAL4, STAT4, STOM, STS, STX16, SUFU, SUMF1, TACR3, TAF1A, TAFAZZIN, TAT, TBC1D20, TBC1D24, TBL2, TBPL1, TBPL2,
TBR1, TBX1, TCOF1, TCP1, TCTN2, TDRD7, TERF2, TERT, TFAP2A, TGFA, TGFB1, TGFB2, TGFB3, TGFBI, TGM2, THBS2, TIMELESS, TIMM22, TIMM8A, TIMP1, TIMP2, TIMP3, TIMP4, TINF2, TKFC,
TLR2, TLR4, TLR9, TMEM107, TMEM114, TMEM216, TMEM231, TMEM67, TNC, TNF, TNFRSF1B, TNMD, TONSL, TOPORS, TP53, TPM2, TPT1, TRAPPC11, TRD, TRIM44, TRIM69, TRIP13, TRNT1, TRPM3, TRPV4,
TRPV5, TSC2, TTC8, TUB, TUBB2B, TUBGCP6, TULP1, TWNK, TXN, TXN2, TXNIP, TYR, UBA5, UBAC2, UBE2T, UBL4A, UCHL1, UFD1, UNC45B, USB1, USH1C, USH1G, USH2A, USP45, USP8,
USP9X, UTS2R, VAC14, VCAN, VCP, VDR, VEGFA, VHL, VIM, VIP, VIT, VLDLR, VPS13A, VSX2, WASF2, WDPCP, WDR19, WDR35, WDR73, WDR81, WDR87, WFS1, WHRN, WNT2, WNT3,
WRAP53, WRN, WT1, XPA, XPC, XRCC1, XRCC2, XRCC5, XYLT2, YAP1, ZAP70, ZBTB20, ZEB2, ZNF335, ZNF408, ZNF513

Link: https://www.disgenet.org/browser/0/1/0/C1832175
